Organism: Homo sapiens
Source: Harmonizome dataset GeneRIF Biological Term Annotations
Set type: biological term
Association: gene-biological term associations from literature-supported statements describing functions of genes
Measurement: association by literature curation

Genes (67):
SLC2A1, CDK7, TNFAIP6, PPARA, PIN1, LPL, C7, CLASP1, FABP2, DUSP12, PRKCA, CENPE, CYP3A4, MAPT, CASP3, IL10, APOC3, STK3, PAH, FCGR2A, CDK1, BTD, BAX, EDNRB, OSM,
F8, NMU, ATXN3, LTA4H, SCN5A, BMP2, TP53, ROCK1, PTPN1, PTGS2, MTOR, POU5F1, C5, EDNRA, TRPM2, BCL2, MAOB, EGFR, GHR, HLA-DRB1, ATXN1, CDH1, GSK3B, NANOG, HES1,
RPA1, HMGA2, ALDH2, BTK, TNF, BCL2L1, IFI16, APOC1, CETN2, CLASP2, HMGB1, TGFB1, EDN1, ATR, RGS4, ADRB2, MMP9

Set: irreversible
